Gene class: Favorable prognostic genes in Liver Hepatocellular Carcinoma (validation)
Species: Homo sapiens
Database: Human Protein Atlas

Genes (578):
- FHL1: (potential, p 9.08e-4)
- CBR4: (potential, p 2.10e-6)
- GRHPR: (potential, p 2.00e-4)
- GHR: (validated, p 1.71e-4)
- LTF: (potential, p 6.96e-4)
- AMY2B: (potential, p 7.45e-5)
- PLCG2: (potential, p 3.98e-4)
- TRPV1: (potential, p 1.07e-5)
- GARNL3: (potential, p 8.68e-4)
- GCGR: (potential, p 1.25e-4)
- IGSF8: (potential, p 4.24e-4)
- MYO1B: (potential, p 1.97e-7)
- LDB2: (potential, p 4.34e-4)
- ERMAP: (potential, p 2.40e-4)
- LCAT: (validated, p 1.05e-4)
- BBS5: (potential, p 1.71e-4)
- AUTS2: (potential, p 5.50e-4)
- ANO1: (potential, p 4.08e-6)
- CFHR4: (validated, p 1.26e-5)
- NPY1R: (potential, p 7.23e-6)
- HP: (potential, p 9.68e-5)
- EOMES: (potential, p 4.54e-5)
- ADAM33: (potential, p 5.84e-4)
- NPDC1: (potential, p 2.46e-4)
- CDKN1A: (potential, p 2.11e-6)
- DMGDH: (validated, p 1.57e-4)
- CRHBP: (validated, p 4.80e-5)
- EHHADH: (potential, p 6.25e-4)
- WNT5B: (potential, p 2.56e-5)
- C3: (potential, p 2.99e-6)
- SEC16B: (potential, p 9.15e-4)
- LEAP2: (potential, p 4.09e-6)
- HPR: (potential, p 8.74e-5)
- MCOLN2: (potential, p 3.09e-5)
- KLF9: (potential, p 2.20e-4)
- SHH: (potential, p 4.89e-4)
- ADRA1A: (potential, p 1.35e-4)
- RASGRF2: (potential, p 1.05e-4)
- USHBP1: (potential, p 4.38e-4)
- EMCN: (validated, p 1.27e-4)
- NOS3: (potential, p 3.24e-4)
- CAT: (potential, p 1.21e-4)
- ZNFX1: (potential, p 3.12e-4)
- CES2: (potential, p 4.66e-5)
- TMEM88: (validated, p 9.76e-5)
- CFHR2 (complement factor H related 2): (potential, p 1.46e-4)
- FMO4: (validated, p 4.75e-8)
- SAA1: (potential, p 1.67e-4)
- APOBEC3H: (potential, p 6.67e-5)
- GPM6A: (potential, p 7.54e-6)
- STX1B: (potential, p 3.50e-4)
- APOC1 (apolipoprotein C1): (validated, p 1.01e-5)
- DCXR: (potential, p 2.62e-4)
- SERPINA11: (potential, p 1.45e-4)
- STEAP4: (potential, p 1.91e-4)
- APOC2: (potential, p 7.01e-4)
- WNT11: (potential, p 8.24e-4)
- PDLIM2 (PDZ and LIM domain 2): (potential, p 9.07e-4)
- BTN3A3: (validated, p 1.99e-4)
- NECAB2: (potential, p 6.52e-7)
- RCL1: (validated, p 4.81e-4)
- CH25H: (potential, p 1.16e-4)
- CRY2: (potential, p 2.17e-4)
- COL4A4: (potential, p 2.61e-4)
- PFKFB1: (potential, p 1.26e-4)
- SYT17: (potential, p 2.80e-4)
- CRIP2: (potential, p 4.52e-5)
- PLGLB1: (potential, p 7.87e-4)
- PDE2A: (validated, p 1.36e-7)
- HADH: (potential, p 2.47e-4)
- ABCA9: (validated, p 2.49e-5)
- GPR155: (potential, p 1.24e-4)
- FGGY: (potential, p 5.33e-4)
- PPP3CC: (potential, p 2.33e-4)
- ABCA8: (potential, p 4.16e-6)
- ACSM2A: (validated, p 4.77e-7)
- PLGLB2: (potential, p 7.87e-4)
- ITGA10: (potential, p 3.55e-4)
- PAOX: (potential, p 1.46e-4)
- COL18A1: (validated, p 5.80e-5)
- ASGR1 (asialoglycoprotein receptor 1): (potential, p 2.86e-4)
- LINGO4 (leucine rich repeat and Ig domain containing 4): (potential, p 3.20e-5)
- CYP2C19: (potential, p 1.24e-4)
- TMEM204: (potential, p 6.94e-4)
- RNF144B: (potential, p 4.09e-5)
- CUX2: (potential, p 2.07e-4)
- TNFSF14 (TNF superfamily member 14): (potential, p 4.00e-5)
- EGR2: (potential, p 6.35e-4)
- FXYD6: (potential, p 5.85e-5)
- ZNF385B: (potential, p 1.76e-5)
- GNA14: (potential, p 8.55e-9)
- RBP5: (potential, p 6.26e-4)
- TRO (trophinin): (potential, p 2.22e-4)
- ABTB1: (potential, p 6.97e-4)
- TTC36: (validated, p 1.72e-4)
- ANGPTL3 (angiopoietin like 3): (potential, p 6.81e-5)
- ACADL (acyl-CoA dehydrogenase long chain): (potential, p 3.95e-6)
- NPR1 (natriuretic peptide receptor 1): (potential, p 9.01e-4)
- PIK3R1: (potential, p 2.14e-4)
- MAML3: (potential, p 3.11e-4)
- RGN: (potential, p 2.55e-4)
- LRRC32: (potential, p 9.98e-4)
- RNF125: (potential, p 5.78e-4)
- MGMT: (validated, p 9.77e-5)
- PEX11G: (validated, p 4.88e-4)
- SPATA31H1: (potential, p 5.23e-4)
- PDZD4: (potential, p 1.14e-4)
- EPHX1: (potential, p 2.65e-4)
- SLC46A3: (potential, p 5.60e-6)
- ANG: (validated, p 5.12e-4)
- CADM1: (potential, p 8.77e-5)
- TAT: (validated, p 2.46e-5)
- JAKMIP2: (potential, p 1.36e-5)
- CAMK1D: (potential, p 4.96e-4)
- MYCT1: (potential, p 1.86e-5)
- AQP8: (potential, p 2.60e-4)
- HSD17B4: (potential, p 4.07e-4)
- GIPC3: (potential, p 2.50e-4)
- PLCH2: (potential, p 1.35e-5)
- CYB5A (cytochrome b5 type A): (validated, p 7.90e-4)
- GAS6: (potential, p 6.99e-7)
- SLC25A12: (potential, p 5.90e-4)
- ZNF181: (potential, p 7.28e-5)
- MTHFD1: (potential, p 3.52e-4)
- FAM20A: (potential, p 3.42e-4)
- SPATA18: (potential, p 5.39e-6)
- CYP4A22: (potential, p 9.22e-5)
- ZNF160: (potential, p 2.55e-5)
- ACADVL (acyl-CoA dehydrogenase very long chain): (potential, p 6.89e-4)
- PTK2B: (potential, p 9.18e-4)
- ZFYVE28: (potential, p 3.39e-5)
- NRN1: (potential, p 8.74e-5)
- ADCY4: (potential, p 1.64e-4)
- RBMS3: (potential, p 7.91e-4)
- NDFIP1: (potential, p 9.93e-4)
- ITIH3: (potential, p 1.28e-6)
- APCS (amyloid P component, serum): (potential, p 1.23e-6)
- CSRP1: (potential, p 6.40e-4)
- ZNF763: (potential, p 3.06e-4)
- UPB1 (beta-ureidopropionase 1): (validated, p 2.54e-7)
- FMO3: (validated, p 5.25e-4)
- APOE: (potential, p 7.01e-5)
- NHERF2 (NHERF family PDZ scaffold protein 2): (potential, p 2.67e-4)
- SLC1A1: (potential, p 2.63e-4)
- DMRTA1: (potential, p 3.09e-4)
- FBXO25: (potential, p 9.25e-4)
- EXOC3L1 (exocyst complex component 3 like 1): (potential, p 1.49e-4)
- ARHGEF15: (potential, p 1.13e-4)
- GNG7: (validated, p 7.36e-6)
- EVPLL: (potential, p 3.32e-4)
- NKD2: (potential, p 4.37e-5)
- KLF2: (validated, p 5.01e-5)
- PCK2: (potential, p 3.55e-4)
- SOCS2: (validated, p 1.74e-4)
- SPTBN2: (potential, p 1.34e-4)
- PTPRN2: (potential, p 4.13e-4)
- GSTM2: (potential, p 3.07e-4)
- SERPINF1: (potential, p 5.17e-5)
- EXD3: (potential, p 9.32e-4)
- FTCD: (validated, p 2.08e-4)
- CELSR1: (potential, p 9.21e-5)
- ADRB2: (potential, p 8.63e-4)
- EXPH5: (potential, p 7.21e-5)
- FYN (FYN proto-oncogene, Src family tyrosine kinase): (validated, p 5.08e-5)
- GPLD1: (validated, p 6.67e-8)
- DLL1: (potential, p 2.34e-6)
- SELP (selectin P): (potential, p 1.11e-4)
- GCK: (potential, p 1.34e-4)
- ALDH2: (validated, p 3.12e-4)
- DBH: (potential, p 1.86e-5)
- STARD5 (StAR related lipid transfer domain containing 5): (potential, p 4.38e-6)
- ELFN1: (potential, p 6.65e-7)
- IGF1: (potential, p 2.84e-8)
- DPYS: (potential, p 5.00e-4)
- CCDC152: (potential, p 5.65e-4)
- PTPRD: (potential, p 6.52e-4)
- ACO1: (potential, p 4.08e-4)
- UGT2B10: (potential, p 1.89e-4)
- RBL2: (potential, p 2.49e-4)
- RERGL: (potential, p 5.51e-4)
- IFITM2: (potential, p 3.99e-4)
- CDC37L1: (potential, p 7.38e-4)
- ZNF541: (potential, p 8.97e-4)
- MMRN2: (validated, p 5.04e-4)
- FNDC5: (potential, p 1.71e-4)
- APOC4: (validated, p 9.76e-6)
- MYO10: (potential, p 3.92e-4)
- SLC10A1: (validated, p 1.61e-6)
- ACSF3: (potential, p 1.12e-4)
- VSIG2: (potential, p 6.09e-4)
- UST: (potential, p 4.96e-4)
- ENPEP: (potential, p 4.67e-5)
- EPHX2: (potential, p 3.45e-6)
- ECM2: (validated, p 1.02e-7)
- TMEM220: (validated, p 4.74e-5)
- CYP27A1: (validated, p 1.33e-5)
- CD6: (potential, p 6.48e-4)
- KCNK17: (potential, p 4.33e-4)
- PGM5: (validated, p 8.36e-4)
- GPT: (validated, p 2.94e-4)
- DNASE1L3: (validated, p 2.02e-5)
- VIPR1: (validated, p 4.31e-4)
- ZNF684: (potential, p 1.13e-4)
- CYP2A6: (validated, p 2.99e-5)
- RAB26: (potential, p 9.10e-6)
- MT1X: (potential, p 3.89e-4)
- SAMD5: (potential, p 5.83e-4)
- CYB5D2: (validated, p 5.33e-8)
- PROC: (potential, p 9.35e-4)
- EPHA1: (potential, p 6.44e-4)
- CYP1A2: (potential, p 9.27e-5)
- FLT4 (fms related receptor tyrosine kinase 4): (potential, p 2.55e-4)
- STAB1 (stabilin 1): (potential, p 8.93e-4)
- ST6GALNAC3: (potential, p 5.44e-5)
- ATOH8: (potential, p 1.96e-4)
- KLKB1: (potential, p 8.52e-5)
- SERPINA4: (validated, p 3.41e-4)
- ENTPD8: (potential, p 2.93e-4)
- SLCO2A1 (solute carrier organic anion transporter family member 2A1): (validated, p 1.03e-4)
- LHPP: (potential, p 1.80e-4)
- PRR18 (proline rich 18): (potential, p 3.27e-5)
- ANKRD24: (validated, p 4.64e-4)
- OCIAD2: (potential, p 3.40e-4)
- DEFB132: (potential, p 4.21e-4)
- PHLDA3: (potential, p 5.97e-7)
- OSBPL5: (potential, p 1.64e-4)
- SHB: (potential, p 5.08e-5)
- SLC27A5: (validated, p 7.43e-5)
- NFASC: (potential, p 7.16e-6)
- CD14: (potential, p 5.22e-5)
- CYP4F2: (potential, p 8.44e-6)
- LDOC1: (potential, p 1.23e-4)
- NDUFAF1: (validated, p 1.98e-4)
- KIAA0040 (KIAA0040): (potential, p 2.51e-4)
- OSGIN1: (potential, p 7.06e-5)
- TMPRSS2: (potential, p 9.91e-5)
- TBC1D24: (potential, p 2.93e-4)
- FRMPD1: (potential, p 3.36e-4)
- PEAR1: (potential, p 9.65e-5)
- CDO1: (validated, p 2.81e-5)
- RORC: (validated, p 4.16e-4)
- SORBS2: (potential, p 2.92e-5)
- XAF1: (potential, p 3.20e-4)
- LIMS2: (validated, p 2.81e-7)
- GNMT: (validated, p 4.01e-4)
- THRSP: (potential, p 2.75e-5)
- TBXA2R: (potential, p 7.80e-6)
- CFHR5: (potential, p 2.33e-5)
- SERPING1: (validated, p 1.07e-6)
- BCO2: (potential, p 6.24e-6)
- MAN1C1: (potential, p 2.11e-5)
- CFB: (potential, p 1.37e-7)
- GBP1: (potential, p 2.41e-4)
- FAM167B: (potential, p 6.42e-4)
- TMEM47 (transmembrane protein 47): (potential, p 1.68e-4)
- RNASE4: (validated, p 6.12e-4)
- HAO2: (potential, p 1.00e-5)
- SCARF1: (potential, p 8.23e-5)
- MPDZ: (potential, p 4.79e-5)
- TAPT1 (transmembrane anterior posterior transformation 1): (potential, p 1.50e-4)
- FMO2: (potential, p 1.72e-5)
- NLRC3 (NLR family CARD domain containing 3): (potential, p 9.36e-5)
- EXOC3L2: (validated, p 3.03e-5)
- HOMER2: (potential, p 2.59e-5)
- LRRC3: (potential, p 4.43e-5)
- VAMP2: (potential, p 4.83e-4)
- PER1: (validated, p 1.40e-4)
- CFHR1: (validated, p 1.68e-7)
- CYP3A5: (validated, p 6.97e-6)
- F12: (validated, p 1.55e-4)
- SEC14L2: (validated, p 1.34e-4)
- NAT2: (potential, p 1.96e-5)
- HSD17B13: (validated, p 2.45e-4)
- ADH1B: (validated, p 6.43e-4)
- AADAC: (potential, p 6.76e-5)
- TBX21: (potential, p 4.92e-4)
- UGP2: (validated, p 3.94e-5)
- MYCN: (potential, p 3.54e-4)
- CAMK2B: (potential, p 1.40e-4)
- TNXB: (potential, p 3.72e-6)
- NR0B2: (potential, p 2.48e-4)
- APBB3: (potential, p 6.70e-5)
- RAMP3: (validated, p 3.93e-8)
- ANGPTL1: (potential, p 1.26e-5)
- SLC14A1: (potential, p 1.08e-5)
- ABCB4: (potential, p 9.66e-7)
- APBA2: (potential, p 1.57e-4)
- TTC38: (potential, p 4.78e-4)
- CYP3A4: (validated, p 4.53e-6)
- LMO2: (potential, p 9.50e-4)
- LRG1: (potential, p 2.39e-4)
- SAA4: (potential, p 1.84e-4)
- RFPL4A: (potential, p 2.14e-4)
- ACYP2 (acylphosphatase 2): (potential, p 9.18e-5)
- RGS11: (potential, p 7.47e-5)
- IFI27: (potential, p 3.70e-4)
- DBP (D-box binding PAR bZIP transcription factor): (potential, p 6.39e-5)
- RORA: (potential, p 7.60e-4)
- UGT2B15: (potential, p 2.28e-4)
- SVEP1: (potential, p 3.99e-5)
- TIAM1: (potential, p 1.51e-5)
- CYP21A2: (potential, p 1.25e-5)
- BLNK: (potential, p 4.44e-4)
- PCK1: (potential, p 3.84e-4)
- DHRS1: (validated, p 6.72e-4)
- SLC22A25 (solute carrier family 22 member 25): (potential, p 2.54e-6)
- C1S: (validated, p 2.13e-5)
- CTSW: (potential, p 7.93e-4)
- TMEM154: (potential, p 2.06e-4)
- APOA5: (potential, p 9.05e-4)
- HSD11B1 (hydroxysteroid 11-beta dehydrogenase 1): (potential, p 9.53e-6)
- SPATA7: (potential, p 6.21e-5)
- MOGAT2: (validated, p 3.30e-7)
- ADARB1: (potential, p 3.47e-5)
- F11 (coagulation factor XI): (validated, p 5.80e-6)
- GPR143: (potential, p 5.45e-4)
- SLC37A4: (potential, p 3.30e-5)
- TRIM34: (potential, p 2.95e-4)
- PTPRM: (potential, p 6.55e-4)
- UBA7: (potential, p 5.64e-4)
- FAM107A: (potential, p 2.56e-4)
- NRBP2: (potential, p 1.29e-4)
- PLG: (potential, p 7.62e-4)
- JDP2: (potential, p 1.86e-4)
- PON1: (validated, p 7.42e-4)
- ZFPM2: (potential, p 3.45e-4)
- SULT1B1: (potential, p 9.70e-4)
- GLYAT: (potential, p 2.42e-6)
- CES5A: (potential, p 1.38e-4)
- OLFM2: (potential, p 5.94e-5)
- DCAF8: (potential, p 2.33e-4)
- PLIN5: (potential, p 5.40e-4)
- BDH2: (potential, p 1.24e-4)
- CNOT12 (CCR4-NOT transcription complex subunit 12): (potential, p 4.43e-4)
- IFT46: (potential, p 7.96e-4)
- ENG: (validated, p 2.80e-4)
- SLC13A5: (potential, p 7.33e-4)
- SYNE1: (potential, p 8.34e-4)
- PTPRB: (validated, p 3.02e-4)
- MASP2: (validated, p 5.30e-4)
- GCKR: (potential, p 1.34e-4)
- HECW2 (HECT, C2 and WW domain containing E3 ubiquitin protein ligase 2): (potential, p 1.55e-4)
- PDE7B: (potential, p 1.20e-4)
- PALMD: (potential, p 5.33e-5)
- ABHD14B: (potential, p 3.62e-4)
- TLE2: (potential, p 2.79e-4)
- TNFAIP2: (potential, p 2.91e-4)
- ZFP1: (potential, p 7.85e-4)
- SHPK: (potential, p 3.63e-4)
- PPP1R16B: (potential, p 3.61e-4)
- APOL6: (potential, p 5.64e-5)
- GLYATL1: (validated, p 1.24e-6)
- IL27: (potential, p 5.18e-4)
- RFTN1: (potential, p 5.59e-5)
- CD302: (potential, p 9.76e-4)
- GABBR1: (potential, p 5.06e-5)
- IL15: (potential, p 5.90e-5)
- RAPGEF2: (potential, p 6.68e-5)
- HGFAC: (potential, p 5.10e-4)
- CYP2J2: (potential, p 9.77e-4)
- SYNPO: (potential, p 1.44e-5)
- PRSS8: (potential, p 8.24e-4)
- CLEC3B: (validated, p 9.79e-8)
- SLCO1B3: (potential, p 3.79e-4)
- CBFA2T3: (potential, p 3.40e-5)
- LRRC70: (potential, p 2.54e-4)
- C8A: (potential, p 1.71e-6)
- FDX1: (potential, p 1.64e-5)
- TDRD6: (potential, p 8.61e-5)
- HPX (hemopexin): (validated, p 1.46e-8)
- C11orf96: (potential, p 6.20e-4)
- B9D2: (potential, p 8.08e-4)
- HEY2: (potential, p 9.66e-4)
- ERG: (potential, p 5.04e-4)
- SERTAD1: (potential, p 3.03e-4)
- RPS6KA2: (potential, p 9.26e-4)
- RXRG: (potential, p 6.76e-4)
- ZC3H13 (zinc finger CCCH-type containing 13): (potential, p 8.66e-5)
- RTP3 (receptor transporter protein 3): (validated, p 2.10e-4)
- TMEM100: (validated, p 6.83e-4)
- PLA2G15 (phospholipase A2 group XV): (potential, p 8.63e-4)
- VTN: (validated, p 8.61e-5)
- XDH: (potential, p 8.04e-4)
- CYP8B1: (potential, p 1.24e-4)
- CCS: (potential, p 2.08e-4)
- C16orf86: (potential, p 1.22e-4)
- NR3C2: (potential, p 1.74e-5)
- OLFM1: (potential, p 1.16e-4)
- HSD17B6: (validated, p 7.84e-4)
- NOTCH4: (potential, p 8.91e-4)
- CYP2C8 (cytochrome P450 family 2 subfamily C member 8): (potential, p 2.09e-6)
- LPA: (validated, p 2.76e-4)
- SHE: (potential, p 3.20e-5)
- FAM111A: (potential, p 4.15e-4)
- TSC22D3: (potential, p 1.80e-4)
- KIF17: (potential, p 3.20e-4)
- NGFR: (potential, p 6.12e-4)
- C8B: (validated, p 9.22e-8)
- MPPED1: (potential, p 2.80e-4)
- NR1I3: (potential, p 2.00e-4)
- C6: (potential, p 8.77e-6)
- CCR7: (validated, p 7.77e-4)
- SELE: (potential, p 1.02e-4)
- FLT3LG (fms related receptor tyrosine kinase 3 ligand): (potential, p 5.50e-4)
- MMAA: (potential, p 3.57e-9)
- ACOT12: (validated, p 1.92e-4)
- TMPRSS6: (validated, p 7.23e-6)
- AFM: (validated, p 1.18e-6)
- A1BG: (potential, p 3.17e-4)
- IL16: (potential, p 3.07e-4)
- RASGRP2: (potential, p 7.55e-5)
- ENTREP1: (potential, p 8.79e-4)
- CPEB3: (validated, p 2.64e-6)
- SLC28A1: (potential, p 7.20e-5)
- RBP4: (validated, p 9.68e-5)
- JMJD7: (potential, p 1.84e-4)
- RAI2: (potential, p 4.84e-4)
- C19orf12: (potential, p 3.34e-5)
- FASLG: (potential, p 7.12e-4)
- RNF180: (potential, p 3.38e-5)
- SDS: (potential, p 4.07e-4)
- FCGR3B: (potential, p 1.48e-4)
- NAV3: (potential, p 8.38e-6)
- F9: (potential, p 3.31e-5)
- SHANK2 (SH3 and multiple ankyrin repeat domains 2): (potential, p 2.44e-4)
- LAMC3: (potential, p 4.97e-4)
- ALAD: (validated, p 1.72e-5)
- SPNS3: (potential, p 1.44e-4)
- PGLYRP2 (peptidoglycan recognition protein 2): (potential, p 8.99e-4)
- CLU (clusterin): (potential, p 5.56e-5)
- DDX60 (DExD/H-box helicase 60): (potential, p 9.42e-4)
- KANK3: (potential, p 9.44e-6)
- COL4A3: (potential, p 4.43e-4)
- ADH1C: (validated, p 5.73e-9)
- PTH1R: (potential, p 5.61e-4)
- KNG1: (validated, p 2.75e-4)
- NAPA: (potential, p 9.92e-4)
- CPS1: (validated, p 5.38e-5)
- RTP4 (receptor transporter protein 4): (potential, p 3.88e-4)
- PRG2: (potential, p 7.58e-5)
- ARAP3 (ArfGAP with RhoGAP domain, ankyrin repeat and PH domain 3): (potential, p 4.72e-4)
- ACSM5: (potential, p 1.82e-4)
- ARHGAP8: (potential, p 6.40e-5)
- DCHS1: (potential, p 5.40e-4)
- ABCB11: (potential, p 3.21e-8)
- CHRNA4: (potential, p 8.99e-5)
- ACSM2B: (validated, p 7.01e-7)
- ADAMTSL3 (ADAMTS like 3): (potential, p 1.77e-5)
- RANBP10: (potential, p 9.34e-5)
- HAGH: (validated, p 5.82e-4)
- CYP4A11: (potential, p 1.44e-4)
- GBP7: (potential, p 1.78e-6)
- CYP2C9: (validated, p 5.80e-4)
- CFI: (potential, p 4.43e-5)
- WNK3: (potential, p 6.19e-5)
- ALPL: (potential, p 1.20e-4)
- GGT5: (potential, p 1.93e-4)
- HPN: (potential, p 6.61e-4)
- BTN3A1 (butyrophilin subfamily 3 member A1): (potential, p 1.71e-4)
- CRIPTO: (potential, p 7.91e-4)
- EXOC3L4: (potential, p 1.72e-5)
- FAAH: (potential, p 1.66e-5)
- ACSM1 (acyl-CoA synthetase medium chain family member 1): (potential, p 2.91e-5)
- SEMA6D: (potential, p 8.48e-4)
- SLC40A1: (potential, p 7.30e-5)
- CYP4V2: (potential, p 2.15e-4)
- SEC31B: (potential, p 1.70e-5)
- TPMT: (potential, p 7.83e-5)
- HLX: (potential, p 1.71e-4)
- FLRT2: (potential, p 4.34e-4)
- MAP3K5: (potential, p 7.48e-4)
- SHISA3: (potential, p 2.08e-5)
- ITIH4: (potential, p 4.58e-7)
- ZAP70: (potential, p 1.27e-4)
- RASGEF1B (RasGEF domain family member 1B): (potential, p 7.96e-4)
- DEPDC7: (validated, p 3.35e-4)
- NSUN6: (potential, p 6.38e-6)
- TIE1: (potential, p 1.31e-4)
- PTGDS: (potential, p 1.94e-4)
- KAT2B: (potential, p 1.84e-4)
- SLC22A7: (validated, p 5.53e-5)
- INMT: (potential, p 1.44e-5)
- TAL1: (potential, p 1.80e-4)
- FGB: (potential, p 7.15e-4)
- MRGPRF: (potential, p 5.99e-4)
- ALDH8A1: (potential, p 3.18e-5)
- COBLL1: (potential, p 4.41e-4)
- HGD: (potential, p 5.41e-5)
- CST3: (potential, p 3.45e-4)
- CFHR3: (validated, p 1.25e-8)
- ROBO4: (potential, p 8.43e-5)
- ANXA10: (potential, p 3.86e-7)
- APOC3: (validated, p 2.30e-4)
- CCL14: (validated, p 3.06e-5)
- ADAMTS10: (potential, p 9.90e-4)
- C7: (potential, p 2.61e-6)
- CTSO: (potential, p 1.02e-4)
- FAM163B: (potential, p 1.44e-4)
- MAF: (potential, p 1.91e-4)
- MATCAP1: (potential, p 6.81e-4)
- ZNF671: (potential, p 6.47e-4)
- MAB21L2: (potential, p 8.71e-6)
- SHMT1: (potential, p 5.07e-4)
- KBTBD11: (potential, p 2.81e-4)
- CARNS1: (potential, p 1.42e-4)
- SERPINA10: (potential, p 1.38e-5)
- SAA2: (potential, p 3.69e-4)
- ALDOB: (potential, p 3.11e-5)
- C1RL: (potential, p 9.60e-4)
- ZNF540: (potential, p 8.14e-6)
- GOT1: (potential, p 1.28e-4)
- ATP1A2: (potential, p 7.31e-4)
- SERPINC1: (validated, p 4.37e-5)
- PDK4: (validated, p 2.62e-4)
- ARRDC4: (potential, p 5.98e-8)
- DPT: (potential, p 3.08e-4)
- TRIM21: (potential, p 6.62e-4)
- IL4R: (potential, p 2.13e-4)
- RAPGEF3: (validated, p 2.16e-5)
- ADAMTSL2: (potential, p 5.93e-5)
- PECR: (potential, p 7.28e-5)
- SLC27A2: (potential, p 2.35e-4)
- RANBP3L: (potential, p 2.16e-4)
- C1R: (potential, p 5.25e-5)
- ORM1: (potential, p 1.16e-4)
- OGDHL: (potential, p 2.35e-5)
- GDPD4: (potential, p 2.43e-4)
- RUNDC3B: (potential, p 9.17e-6)
- IDO2: (potential, p 1.96e-4)
- ZSWIM4: (potential, p 5.59e-4)
- DAB1: (potential, p 4.91e-5)
- FAM180A: (potential, p 1.34e-4)
- HRG: (validated, p 3.37e-5)
- SERPINA7: (potential, p 8.19e-4)
- APOL3: (potential, p 1.87e-4)
- GYS2: (validated, p 5.61e-5)
- PON3: (validated, p 6.45e-4)
- TFF3: (potential, p 9.38e-4)
- RGS16: (potential, p 5.15e-4)
- DUSP10: (potential, p 9.48e-5)
- CA3: (potential, p 2.08e-4)
- ABCA6: (potential, p 5.26e-6)
- DAO: (potential, p 2.61e-4)
- REPS2: (potential, p 3.79e-4)
- FAM110C: (potential, p 2.92e-4)
- UGT3A1: (potential, p 2.58e-4)
- RHOB: (potential, p 1.60e-4)
- CSAD: (validated, p 5.08e-4)
- ESR1: (validated, p 1.09e-9)
- BTNL9: (validated, p 5.45e-6)
- BBOX1: (potential, p 7.66e-4)
- MASP1 (MBL associated serine protease 1): (potential, p 2.16e-4)
- SLC9A3: (potential, p 7.69e-4)
- BOK: (potential, p 2.31e-4)
- PALM3: (potential, p 5.56e-4)
- NR1I2: (potential, p 4.75e-6)
- MBL2: (potential, p 2.52e-7)
- CXCL12: (potential, p 3.07e-5)
- TEK: (validated, p 8.49e-4)
- MIA3: (potential, p 4.57e-4)
- TSLP: (potential, p 1.34e-4)
- APBB2: (potential, p 1.39e-4)
- LIFR: (potential, p 4.23e-4)
- SLC22A1: (validated, p 9.29e-8)
- IFIT2: (potential, p 2.63e-6)
- GNAO1: (potential, p 4.17e-4)
- GSTO1 (glutathione S-transferase omega 1): (potential, p 2.42e-4)
- TRPM8: (validated, p 6.18e-4)
- ZBTB16: (potential, p 1.99e-6)
- ASPDH: (potential, p 1.01e-4)
- FBLN5 (fibulin 5): (validated, p 9.07e-5)
- NLRP6: (validated, p 1.08e-4)
- GFRA1: (potential, p 2.37e-5)
- FGD4: (potential, p 8.05e-4)
- MT2A: (potential, p 8.18e-4)
- SDR42E1: (potential, p 5.59e-4)
- IGFALS: (potential, p 4.37e-5)
- SLC17A4: (potential, p 7.89e-4)
